Organism: Homo sapiens
Source: Harmonizome dataset GeneRIF Biological Term Annotations
Set type: biological term
Association: gene-biological term associations from literature-supported statements describing functions of genes
Measurement: association by literature curation

Genes (78):
- ACTN1 (actinin alpha 1)
- AFAP1 (actin filament associated protein 1)
- APC (APC regulator of Wnt signaling pathway)
- APOE (apolipoprotein E)
- ATM (ATM serine/threonine kinase)
- BAMBI (BMP and activin membrane bound inhibitor)
- BCL6 (BCL6 transcription repressor)
- BRAF (B-Raf proto-oncogene, serine/threonine kinase)
- BRCA1 (BRCA1 DNA repair associated)
- BRIP1 (BRCA1 interacting DNA helicase 1)
- CALD1 (caldesmon 1)
- CASP8AP2 (caspase 8 associated protein 2)
- CCL20 (C-C motif chemokine ligand 20)
- CDH1 (cadherin 1)
- CDH2 (cadherin 2)
- CKAP4 (cytoskeleton associated protein 4)
- CKS2 (CDC28 protein kinase regulatory subunit 2)
- CLOCK (clock circadian regulator)
- COMT (catechol-O-methyltransferase)
- CTNNB1 (catenin beta 1)
- CXCL8 (C-X-C motif chemokine ligand 8)
- ECRG4 (ECRG4 augurin precursor)
- EFNA1 (ephrin A1)
- EHMT2 (euchromatic histone lysine methyltransferase 2)
- EIF4E (eukaryotic translation initiation factor 4E)
- ELAVL1 (ELAV like RNA binding protein 1)
- EPCAM (epithelial cell adhesion molecule)
- ERBB2 (erb-b2 receptor tyrosine kinase 2)
- ESR2 (estrogen receptor 2)
- F3 (coagulation factor III, tissue factor)
- FAS (Fas cell surface death receptor)
- HSPA5 (heat shock protein family A (Hsp70) member 5)
- HULC (hepatocellular carcinoma up-regulated long non-coding RNA)
- IL16 (interleukin 16)
- IL6 (interleukin 6)
- LCN2 (lipocalin 2)
- MCRS1 (microspherule protein 1)
- MDK (midkine)
- MET (MET proto-oncogene, receptor tyrosine kinase)
- MIR1-1 (microRNA 1-1)
- MIR128-1 (microRNA 128-1)
- MIR31 (microRNA 31)
- MKNK1 (MAPK interacting serine/threonine kinase 1)
- MTHFR (methylenetetrahydrofolate reductase)
- MYB (MYB proto-oncogene, transcription factor)
- NPSR1 (neuropeptide S receptor 1)
- OCIAD1 (OCIA domain containing 1)
- OCIAD2 (OCIA domain containing 2)
- PA2G4 (proliferation-associated 2G4)
- PIAS1 (protein inhibitor of activated STAT 1)
- PIK3CA (phosphatidylinositol-4,5-bisphosphate 3-kinase catalytic subunit alpha)
- PIP (prolactin induced protein)
- PJA2 (praja ring finger ubiquitin ligase 2)
- PML (PML nuclear body scaffold)
- PON1 (paraoxonase 1)
- PORCN (porcupine O-acyltransferase)
- PSIP1 (PC4 and SRSF1 interacting protein 1)
- RAB3IP (RAB3A interacting protein)
- RACGAP1 (Rac GTPase activating protein 1)
- RARA (retinoic acid receptor alpha)
- RUNX2 (RUNX family transcription factor 2)
- S100P (S100 calcium binding protein P)
- SMAD2 (SMAD family member 2)
- SPINK7 (serine peptidase inhibitor Kazal type 7)
- SSX2 (SSX family member 2)
- SSX2IP (SSX family member 2 interacting protein)
- TEX10 (testis expressed 10)
- TGFB1 (transforming growth factor beta 1)
- TLR4 (toll like receptor 4)
- TNF (tumor necrosis factor)
- TNKS2 (tankyrase 2)
- TP53 (tumor protein p53)
- VCL (vinculin)
- VDR (vitamin D receptor)
- VEGFA (vascular endothelial growth factor A)
- XIAP (X-linked inhibitor of apoptosis)
- ZDHHC2 (zDHHC palmitoyltransferase 2)
- ZFP36 (ZFP36 zinc finger CCCH-type)

Gene set: cancerrelated
